Organism: Danio rerio
Source: ZFIN single-gene phenotypes, by affected structure or process
Aspect: biological process

Genes whose perturbation gives this phenotype (2):
- plk1 (polo-like kinase 1 (Drosophila)): (disrupted) WT + MO2-plk1 ZDB-PUB-100621-32
- cfy: (decreased occurrence) cfy<mi1/mi1> ZDB-PUB-170512-6

Phenotype: mitotic centrosome separation
Separation of duplicated centrosome components at the beginning of mitosis. The centriole pair within each centrosome becomes part of a separate microtubule organizing center that nucleates a radial array of microtubules called an aster. The two asters move to opposite sides of the nucleus to form the two poles of the mitotic spindle.
Identifier: GO:0007100
Parent terms: is a centrosome separation; is a mitotic cell cycle process; part of mitotic nuclear division
